L-ornithine transmembrane transporter activity
Aspergillus nidulans FGSC A4, Gene Ontology annotations

Enables the transfer of L-ornithine from one side of a membrane to the other. L-ornithine is 2,5-diaminopentanoic acid.

Identifier: GO:0000064
Parent terms: is a L-amino acid transmembrane transporter activity
Aspect: molecular function
Evidence codes: IBA biological aspect of ancestor; IEA electronic annotation

Genes annotated directly (2):
- amcA (protein amc-1): enables, IEA
- ANIA_07671 (putative mitochondrial carrier protein): enables, IBA
